Organism: Xenopus tropicalis
Source: Gene Ontology annotations
Aspect: biological process
Evidence codes: IBA biological aspect of ancestor

Genes annotated directly (2):
- rock1 (Rho-associated, coiled-coil containing protein kinase 1): involved in, IBA
- rock2 (Rho-associated, coiled-coil containing protein kinase 2): involved in, IBA

Further genes annotated to more specific terms (45):
amigo1 amigo2 amigo3 arhgap32 arhgap33 arhgap4 caskin1 ccdc141 clstn1 clstn2 clstn3 dusp3 gp5 grid1 grid2 itgb1bp1 limch1 lin7a lin7b lrrc15 lrrc24 lrrc4b lrrtm1 lrrtm4 macf1
mycbp2 negr1 ntm opcml pdzd11 ptpn13 rad18 rtn4rl1 rtn4rl2 sdc2 slitrk1 slitrk2 slitrk3 slitrk4 slitrk5 slitrk6 srgap1 srpx2 syndig1 thy1

GO term: regulation of cell junction assembly
Any process that modulates the frequency, rate or extent of cell junction assembly.
Identifier: GO:1901888
Parent terms: is a regulation of cellular component biogenesis; is a regulation of cellular component organization
Regulates: regulates cell junction assembly
Child terms with annotated genes: regulation of synapse assembly (40); regulation of cell-substrate junction assembly (5); negative regulation of cell junction assembly (2); positive regulation of cell junction assembly (23)
